# calcium-dependent protein serine/threonine phosphatase activity

Organism: Candida albicans SC5314
Source: Gene Ontology annotations
Aspect: molecular function
Evidence codes: ISS sequence or structural similarity

Catalysis of the reactions: protein serine phosphate + H2O = protein serine + phosphate; and protein threonine phosphate + H2O = protein threonine + phosphate. These reactions require the presence of calcium ions.

Genes annotated directly (1):
- CMP1 (calcineurin catalytic subunit A): enables, ISS PMID:12933882

Identifier: GO:0004723
Synonyms: calcium-dependent protein serine/threonine phosphatase, intrinsic catalyst activity
Parent terms: is a protein serine/threonine phosphatase activity
Child terms with annotated genes: calmodulin-dependent protein phosphatase activity (1)
